Caudal cortex cell, Caudal cortex
Homo sapiens, CellMarker 2.0

Papers: Early role for a Na +,K +-ATPase ( ATP1A3) in brain development. Proceedings of the National Academy of Sciences of the United States of America 2021 (PMID 34161264)
Tissue: Caudal cortex
Condition: normal

Marker genes (3):
- NPY (neuropeptide Y): experiment (PMID 34161264)
- NEFL (neurofilament light chain): experiment (PMID 34161264)
- LPL (lipoprotein lipase): experiment (PMID 34161264)
